# Entorhinal area, medial part, dorsal zone, layer 2

Organism: Mus musculus
Source: Enrichr library Allen Brain Atlas
Set type: genes expressed above or below the brain average in a brain structure
Resource: http://www.brain-map.org/

Up-regulated or higher (301):
Grp, Abca6, Abca8b, Abcb7, Dcc, Ackr5, Adck1, Adcy8, Adgra3, Adgrf2, Adgrg2, Aggf1, Aldh1l2, Alk, Alox15, Ambn, Ankk1, Ankrd17, Anxa7, Ap1m2, Apln, Arhgef16, Arl11, Arsb, Atg10,
Atp10a, B3gat2, Barx2, Bik, Bmp4, Bnip3l, C16ORF92, C1ORF116, C1qtnf7, C4ORF26, Ca1, CALML5, Casp4, Cbln3, Cbln4, Ccdc146, Ccdc83, Ccl4, Ccnb3, Cd2bp2, Cd300lf, Cd44, Cdc14a, Cdc25b, Cdrt4,
Cenpt, Cercam, Cfap52, Chek1, Chrd, Chsy3, Ckap2, Cldn1, Cldn9, Clec11a, Clec12a, Cmbl, Cnga2, Cntnap3, Col18a1, Cpa6, Cpt1c, Crnkl1, Cryl1, Csf3r, Cst6, Ctsg, Cyp8b1, Dcn, Dnajb13,
Dok2, Dok5, Dpep3, Dppa2, Dsc2, Dsc3, Dtymk, Edar, Eeig1, Efna2, Epha3, Eps8l3, Ergic1, Espnl, Ess2, Ets1, Exoc3l, Exosc2, Exosc6, Exph5, F3, Fabp5, Fam149b, Fbln1, Fbxl5,
Fcer2a, Fdx1, Fem1a, Ffar2, Fgf7, Flrt3, Fn1, Foxd3, Gabra5, Gata3, Gdf5, Gjb2, Gmip, Gnpda1, Gnpnat1, Gosr1, Gpc6, Gpr61, Grb7, Grm2, Hs6st3, Hsd17b6, Hsd3b1, Htr1a, Il16,
Il1rapl2, Il2rb, Il2rg, Itgb3bp, Kif15, Kif23, Klf5, Lama3, Larp1, Lhfpl1, Lhx2, Lim2, Lima1, Lins1, Llgl2, Loxl2, Lrit2, Lrtm1, Macrod2, Mdfic, Mdp1, Megf8, Metrnl, Mis18bp1, Mixl1,
Mkln1, Mmp3, Mpdu1, Mrpl55, Mrps31, Msr1, Mtmr9, Mucl3, Mybpc3, Myct1, Myh14, Myocd, Naa16, Nfkbid, Nr2f6, Nr4a2, Nrk, Nt5c1b, Ntf3, Ntsr1, Ntsr2, Or51f2, Paics, Parp14, Pask,
Patl1, Pcdhb12, Pcdhb5, Pctp, Pggt1b, Pgm2, Pigw, Pkdrej, Pla2g15, Plch1, Plcxd3, Plekhf2, Plxdc2, Podnl1, Pole, Polr2c, Pou2af3, Pou5f1, Ppp1r3b, Ppp4r3b, Prg2, Prkcz, Prlhr, Prpf38a, Pth2r,
Ptpdc1, Ptprh, Ptrh2, Pxmp2, Pygm, Qpct, Rcsd1, Rdh10, Rfesd, Rgs18, Rgs3, Rhbdd3, Rnase11, Rnase12, Rph3al, Rspo2, Rundc3b, Rxfp1, Rxfp2, Saa1, Samd7, Scnn1a, Sec16a, Sec22a, Sec61b,
Sema3c, Sinhcaf, Sirt3, Skic3, Slamf1, Slamf6, Slc10a7, Slc16a12, Slc16a5, Slc17a4, Slc26a1, Slc26a2, Slc30a7, Slc38a7, Slc52a2, Slc7a13, Slmap, Snrnp27, Sox6, Spata19, Spatc1, Spint1, Sprr1a, Spry1, Sptlc1,
Sstr1, Stag1, Tafa2, Tdrd6, Tek, Tekt3, Terf2, Tex13a, Tgfb3, Tgif2lx1, Tgm5, Thap2, Thoc3, Timm17b, Tlx1, Tmc1, Tmc6, Tmeff1, Tmem100, Tmem177, Tmem245, Tmem38a, Tmem44, Tmod4, Tnfaip8l3,
Topors, Trpc5, Trps1, Trpv6, Tslp, Ttc12, Ube2l6, Ubiad1, Ubxn2b, Usp10, Vezf1, Vipr1, Wdr18, Wdsub1, Wfdc1, Wfs1, Xpo7, Xrcc6, Ypel1, Zbtb16, Zc3h14, Zdhhc5, Zfp64, ZNF595, ZNF729,
Zp2

Down-regulated or lower (300):
Jak3, Pfdn5, Usp6nl, C9ORF69, Prpsap2, Srp72, Txndc8, Pym1, Dnai7, Gnb3, Zfp462, Sigirr, Tapbp, Fam151b, Osbpl9, Gabrg1, Col11a1, Naxd, Rit2, Rpl13a, Sufu, Plin4, Cpsf1, Itgb1, Pitx1,
Ankfn1, Efhc2, Tprg1l, Prcc, Tll2, Fam149a, Phactr4, Sar1b, Fggy, Cacna1c, Klk6, Mtmr2, Epas1, Tgds, Cd82, Whamm, Lpcat1, Zfp1, Bmf, Pink1, Amy2b, Arhgap21, Rcan2, Hapln2, Itpkb,
Klf1, Itgav, Plp2, Bank1, Sema6a, Fryl, Zfhx3, Kctd10, Znrf4, Tmf1, Zfp276, Ralgapa2, Paip2, Ppm1n, Tubgcp3, Cdca8, Cox19, Nherf2, Cpsf2, Mapt, Ppp1r27, Arl10, Atg5, Ppy, Pdhb,
Glyat, Trnt1, Zdhhc22, Slc25a25, Acly, Gpr183, Pgk1, Chrna3, C1ql4, Snrnp48, Fdps, Rab31, Fcamr, Scrn2, Rsph4a, Pnn, Atp1b3, Lingo4, Zfp385a, Fam114a2, Lrp1b, Evx1, Clptm1, Padi2, Psmg2,
Tbx2, Wscd1, Ric8b, Mapk15, Lrrtm2, Tmbim1, Rspo1, Arhgap36, Drd5, Pmel, Rassf8, Pcdh11x, Sertad4, Casr, Begain, Teddm1a, Oasl2, Ache, Mrps15, Frs3, Spag7, Trip4, Drd2, Lpin1, Dync2h1,
Fam193a, Skp1, Zpbp, Atp5pb, Pcyox1l, Klc1, Atg9b, Tsr2, Rufy2, Pgrmc2, Ccl11, Nanos1, Clec10a, Fau, Lonp2, Gtf2ird1, Nog, Mmp7, Glb1l, Arhgef10l, Mettl27, Tspan7, Ube2z, Ube2o, Col11a2,
Clcf1, Plaat1, Tm2d2, Nrip2, Tmod1, Bbc3, Glp1r, Lin7c, Psat1, Tmem67, Nav1, Septin4, Dhrs13, Klhl29, Rpl14, Bbs4, Alms1, Slc35a3, Acyp2, Ppp4r1, Ostc, Kif7, Srsf1, Osbpl5, Plod1,
Golgb1, Pnma8b, Bmx, Pappa2, Plekhh2, Prom1, Marchf8, Pex6, Pde7a, Papss1, Rnmt, B4galnt2, Mobp, Rrm2b, Grhl2, Stoml2, Klf7, Nfasc, Dynlt2b, Arrdc5, Iscu, FAM127A, Nova1, Sat1, Mrpl1,
Tmx3, Prdx5, Rnf103, Sox10, Tpcn2, Srpk1, Actr1a, Trpm7, Arhgef15, Musk, C16ORF58, Phlpp1, Tchp, Scg2, Shank2, Ugt8a, Tom1l2, Usp39, Slc30a9, Klhl1, Vwf, Rbm5, Tpmt, Ttyh2, Plin3,
Slc27a4, Uqcrc2, Zswim5, Pknox1, Chat, Pm20d2, Dync1h1, Uts2, Phlpp2, Amotl1, Mrpl19, Tmem59, Tjp3, Sars1, Abca2, Gip, Lgi3, Dtd1, Parn, C16ORF52, Spesp1, Bpnt2, Gfra1, Erich1, Rc3h1,
Lipa, Nfatc2, Sorl1, C1ORF234, Nol7, Ptbp2, Eif2ak2, Wdr35, Phb1, Enpp4, Rpl24, Lmf1, Nsfl1c, Hoxd9, Mbnl1, Nenf, Parvb, C14ORF119, Ctif, Arhgef1, Prc1, Trmu, Mmel1, Itpk1, Srr,
Gabrq, Abhd4, Adcyap1, Fhip2a, Pdyn, Plcb4, Sik3, Cox4i1, Cat, Pkn2, Zfp30, C14ORF166, Myh10, Rpl4, Bcl2l1, Pld5, Pcgf6, Immt, Sos2, ZNF23, Rhob, Tssk4, Ddx19b, Cdc37l1, Rpl8
